Renal Insufficiency
Homo sapiens, DisGeNET, curated associations

UMLS: C1565489
Class: Disease or Syndrome

Associated genes (17):
- APOE (apolipoprotein E): score 0.44; CTD; 1 papers
- GLA (galactosidase alpha): score 0.42; GENOMICS_ENGLAND; 1 papers
- TLR4 (toll like receptor 4): score 0.42; CTD; 1 papers
- AGT (angiotensinogen): score 0.40; CTD; 1 papers
- ACE (angiotensin I converting enzyme): score 0.40; CTD; 1 papers
- PPARG (peroxisome proliferator activated receptor gamma): score 0.40; CTD; 1 papers
- EPO (erythropoietin): score 0.33; CTD; 1 papers
- EDN1 (endothelin 1): score 0.32; CTD; 1 papers
- IDH2 (isocitrate dehydrogenase (NADP(+)) 2): score 0.31; CTD; 1 papers
- MME (membrane metalloendopeptidase): score 0.31; CTD; 1 papers
- NOX4 (NADPH oxidase 4): score 0.31; CTD; 1 papers
- CYBA (cytochrome b-245 alpha chain): score 0.30; CTD; 1 papers
- CYP24A1 (cytochrome P450 family 24 subfamily A member 1): score 0.30; CTD; 1 papers
- IFNA2 (interferon alpha 2): score 0.30; CTD; 1 papers
- IFNG (interferon gamma): score 0.30; CTD; 2 papers
- INS (insulin): score 0.30; CTD; 2 papers
- LEPR (leptin receptor): score 0.30; CTD; 1 papers
